Organism: Homo sapiens
Source: Enrichr library DisGeNET
Set type: genes associated with a disease
Resource: https://www.disgenet.org

Genes (416):
TTN, MIR34B, MMP9, ASAH1, GUCY2C, IGF1R, IL18, IL15, PEBP1, VEGFA, EPHB4, CD40, TET2, VDR, FOS, PAX3, JUNB, TFPI2, WFDC1, NCK1, CD44, TAF1, OSMR, PPP6C, SOCS1,
DDX11, CREB1, TRBV20OR9-2, GDF15, PYCARD, FOXM1, E2F1, PLAU, CALM3, BRMS1, HDGF, ALPK2, KDM5B, GDNF, HSPA5, VWA5A, IFNA2, IGF1, B2M, ING3, GRK7, CCN1, PTGS2, HDC, PMEL,
HSPB1, VEGFC, PTEN, FTL, IAPP, CD58, TP53, APP, MAP2K1, TIMM8A, RNF5, TNF, PRKDC, FBXW7, NCK2, CDK6, ICAM1, JAK2, INHBE, KIT, CALM2, FOXD3, MAP2, TKTL1, MIR182,
KRAS, BCL2L1, BRD4, PRSS55, TCF21, CD163, IL2, GUCY2D, SPINT2, KDR, FOXP3, MIR20B, KLF6, IL1A, EIF4EBP1, MSH6, NOX4, GLI1, MAP3K15, PROM1, MITF, CTAG1A, ALPI, MIA, AKAP12,
BCL2, SCYL1, SEMA3E, STRADB, ZBTB16, PDK3, STK32B, MAGT1, FZD7, CCND1, PTK2, DYRK1B, CAMKMT, MLANA, MMP1, LMTK1, ARHGAP24, OXSR1, RASSF6, STK11, CD276, CAMK2B, IL1B, PIK3CA, MAP3K5,
TYRP1, CTHRC1, CRISP2, TWIST1, NRAS, TGM2, EPHA8, MLH1, CDKN2A, LUM, MAGEC1, KITLG, NXT1, MUC1, HLA-DOA, IFNA1, STAT1, KISS1, CXCR3, MAST1, ATF2, MIR532, NOX1, NEK10, ERBB3,
MED23, HLA-B, OSM, PKN1, UGT2B15, PGF, RAB5B, PDCD1, LOX, TRIB2, ROR1, AURKA, IDO1, TIMP1, AKT1, FOSB, EGFR, PARP1, PRRT2, SETD2, CAV1, ITK, MIR222, ROR2, PIK3CB,
CCN3, APAF1, TNFRSF1A, POMC, RASSF8, THBS1, PASK, CAMK1, MAP3K9, MAP3K10, RHOB, SGSM3, MIR149, SKP2, NRP2, EPHB2, SMARCB1, LINC01194, METAP2, MIR145, TTBK1, GSK3A, SPP1, ALPK3, SPARC,
RAF1, PLXNC1, MTOR, MDM2, PDK1, ITGA9, HAVCR2, S100B, MRPL28, NUAK1, PHLDA1, IGSF8, EPHB6, VIM, TM9SF4, AURKB, XRCC1, TRIO, CTSB, MAP4K1, EGLN1, SP1, MELTF, CDX2, LBR,
CD47, MCL1, FGFR4, MAP2K7, RUNX3, ROCK2, TFG, IFNA13, CD40LG, TYR, PRKCI, ABCB5, SERPINE1, PAPPA, TIPARP, CD226, BRSK1, UGT2B7, HGF, HPSE, PTPA, CD82, FGF2, CCR5, CANX,
HLA-A, ADGRG1, MMP2, F2R, WEE1, BAK1, RTL1, GJA1, GPR18, SOX4, EZH2, PRKCB, EPHA7, GPNMB, ADAR, PIK3CG, SUB1, PWAR1, MDM4, CDK9, HLA-DQB1, SPRY4-IT1, ULK2, MAGEA3, SRSF1,
CRYBG1, HIF1A, ZHX2, NEDD9, ESRP1, IFNG, ERBB2, RAPGEF3, MIR29C, MSH2, MIR150, HDAC1, CALR, NME1, CSNK1A1, CCN2, JUN, PTP4A3, MMP3, ADRB2, PRDX5, BMP7, TNS4, MIF, F3,
FOXO3, SEC14L2, PEAK1, FLOT2, FN1, MT-CO2, WNK4, MYC, MIR142, STAT5A, FNDC3B, CASC15, PTK7, LGALS3, MAGEC2, NR1I2, STK38, POU3F2, CTLA4, AKT3, SDCBP, TAP1, PAEP, MRI1, ETS1,
PRKD1, PIWIL3, MAP2K4, WNT5A, GRM1, RIPK3, XIAP, ALCAM, KRIT1, MIR1246, NOTCH4, IL24, CDKN2B, IL10, ETFA, CDR3, BMPR1B, PDGFRA, IL6, MLRL, NFATC1, REG1A, PNP, SHOC2, LINC00328,
STK32A, MARK2, ATF1, BLM, MCAM, CLU, JUND, IGFBP3, WHR1, CCL2, TFAP2A, SRC, SMR3B, TRAF6, MAPK1, SPZ1, NFKB1, NFATC2, CSF2, PAK5, IGF2BP1, HMOX1, ASCC1, RPS6KA2, EPHA4,
MIR137, SRPK1, TRAF2, FYN, BMP4, HTRA1, FLT4, MIR211, CDKL5, CD274, PIK3CD, SLC52A2, RMC1, PRF1, CXCL8, CD63, RACK1, MGMT, STAT3, SIK1, EDNRB, CALM1, ELN, TIAM1, CD200,
KAT5, GZMB, MAP3K13, IGFBP7, PLG, IRF8, IL4, PMAIP1, BIRC7, SMUG1, BRAF, CTAG1B, RPRD1A, IFNB1, ARHGEF7, TP73

Gene set: Metastatic melanoma
